# hsa-miR-577

Organism: Homo sapiens
Source: Harmonizome dataset TargetScan Predicted Nonconserved microRNA Targets
Set type: microRNA
Association: target gene-microRNA associations predicted using nonconserved miRNA seed sequences
Measurement: association by computational motif search

microRNA 577. microRNAs (miRNAs) are short (20-24 nt) non-coding RNAs that are involved in post-transcriptional regulation of gene expression in multicellular organisms by affecting both the stability and translation of mRNAs. miRNAs are transcribed by RNA polymerase II as part of capped and polyadenylated primary transcripts (pri-miRNAs) that can be either protein-coding or non-coding. The primary transcript is cleaved by the Drosha ribonuclease III enzyme to produce an approximately 70-nt stem-loop precursor miRNA (pre-miRNA), which is further cleaved by the cytoplasmic Dicer ribonuclease to generate the mature miRNA and antisense miRNA star (miRNA*) products. The mature miRNA is incorporated into a RNA-induced silencing complex (RISC), which recognizes target mRNAs through imperfect base pairing with the miRNA and most commonly results in translational inhibition or destabilization of the target mRNA. The RefSeq represents the predicted microRNA stem-loop. [provided by RefSeq, Sep 2009] (NCBI Entrez Gene Database, 693162)

Genes (520):
XAGE3, NOL7, GRIN2A, ZNF655, WDR72, ODF2L, SYCP2, KRTAP4-4, EPM2AIP1, PLCB3, CCDC82, ZNF587B, ZNF236, GPR65, LYPD6, ANKRD36B, GALNT3, LACTB2, NEK1, NUDT15, SUCLG2, LARP6, DNAJB11, WDR49, FGG,
MRPS10, ZNF235, DCHS2, CLEC2B, HMGN5, CD1D, CA1, CCDC125, TCAIM, ZNF552, CDKL3, AQP4, NSL1, CCDC39, DENND1B, ZSCAN4, RECQL, POFUT4, NDUFB4, TMEM53, PCDHB12, CYP20A1, PLXDC1, SLC27A6, CYP2J2,
TSSK1B, WDR20, KCNJ10, PARS2, HP1BP3, PATE3, SLC25A40, MRO, TRMT9B, DGKI, SLC30A8, SPDYE3, GK, CEP135, ZNF781, MRPS18C, NKTR, TMEM61, POLH, FAN1, MMP3, FRMD7, DIPK1A, EFHB, PALS2,
LIG4, TMEM41B, UBR2, EXTL2, GNPDA2, SLC13A1, TOGARAM2, KLHL7, MATN2, TRPC1, SLC18B1, PTGER3, PCDH20, PABIR3, CADM2, MYLK4, ZNF189, NEK11, OR5M3, B3GALNT2, MLLT11, RFTN2, ABCB10, PDE7A, OSR2,
VSNL1, ZNF570, GGNBP2, SCN9A, EGLN1, TBX4, NRBP2, GRIA4, NUP160, FMR1, SCIN, TLR5, PCDHB4, SAMHD1, NOTCH1, ARMC3, ZNF75D, PCDHB10, SERTAD3, HPSE, ALS2, SLC35A5, PCDHB3, PRKAA2, ZNF280D,
BIRC5, FAM135A, PSAT1, NCKAP5, RGS13, CIP2A, SCEL, NPHP1, KIF14, SLC5A12, SKIC3, TFCP2, ARL15, PCDHB7, OTOGL, CCPG1, TOP3B, KLHL13, IFT70A, SERPINB9, PDE8A, LY75, MRPL20, HLA-DQA2, EIF1AY,
CDCA4, RGS20, CXADR, WEE2, DSE, PABPC4L, CCDC181, DENND2A, CHFR, RFXAP, CRIPT, TBK1, MBOAT2, AKR1C4, NXPH2, CREBL2, HECTD2, PTPN22, FOXJ2, CH25H, LAMC1, ANGPTL3, NDUFA10, SIK1, TRIM49,
SOX7, CD96, LRP12, KIN, ATF1, ASB14, ZNF711, IFT80, SLC66A1LP, CRIM1, PROK2, NTRK2, UBE2T, TCL1A, CDH20, SYNPO2, TRIM49C, SUPT3H, CEP57L1, ARMCX3, CCDC91, IDS, GFM2, GOLPH3, DMC1,
ACAA1, ARHGEF35, DDIAS, OPRK1, USP6NL, KCNJ16, CBLN4, ZNF595, ZNF680, CHMP5, CNTN3, MCHR2, FRY, CLP1, FGA, DAZAP2, SECISBP2L, CNDP1, OPN1MW2, SLC39A12, APOBEC3F, TUBG1, TBX22, IDI1, DST,
CASP8AP2, ZNF449, GFI1, ZBTB37, TVP23C, TMBIM4, RMP64, STPG1, KLHL2, TRIP11, HNMT, CFAP206, MARF1, IFT38, ZXDA, NDUFAF7, PTPRC, MICU2, TMEM220, SLC16A7, PGAP4, KLHL17, EMC1, SPDYE1, IFNE,
AASS, OPN1LW, SPDYE6, KIF20B, KLF5, GXYLT2, DDX6, ADRA1A, FBXO4, EFHC2, PPHLN1, ZBTB11, SIKE1, CLHC1, SORBS2, OR12D3, EYS, ASCC1, MCUR1, WEE1, CMC1, ZNF569, VDAC1, CCDC144A, HEBP2,
CHGB, ZNF776, ZNF24, GAD2, PRMT3, MFGE8, F11, FAM174A, DEFB118, PIGX, TM9SF3, LINC02694, SYT16, GDAP2, MAOB, UBE2V1, ADK, HEY1, LRRN1, PCNX1, USP25, KIAA0825, RMI1, DENND4A, THSD1,
OXNAD1, ZSCAN2, IQSEC3, ABCG2, ADAMTS18, ANXA4, FLVCR1, SPTBN1, MAK16, UBL3, PEDS1-UBE2V1, CDKN2C, UGT2A3, ADGRE5, SMARCAD1, TMEM69, CCR6, UBE2U, RNF217, CLDN22, ASIC5, PHF20L1, MEGF11, JAGN1, HPRT1,
TXNRD3, ZNF667, MYBL1, LIN28B, MCM10, KHDRBS3, GKN2, SLC7A11, SYDE2, HUS1, CAPRIN1, PCMTD1, SEC22A, ANKDD1A, DAZL, ZNF248, FBXO9, RNF141, KRTAP4-8, ZCCHC10, IL33, UGDH, BCL2L13, MKRN2, SNX18,
CHRDL1, SPP1, MASTL, CFAP20, SRBD1, PEX13, CHM, LMO7, PJA2, AKAP11, MLF1, PPM1H, MAGEB4, EPHB1, GLI2, ENPP3, ELF2, HRH1, METTL15, GAREM2, ZNF627, TCEAL1, SYCP1, RBM43, TRUB1,
PTCD2, TRDN, SEPTIN14, SELENOP, BDP1, AK9, OPN1MW, ATP2C1, KRTAP1-5, TRIM22, DLD, ACBD3, ADHFE1, LSM5, C6orf62, SCP2, TRIM61, DCAF17, USP45, LANCL1, ANGPTL5, C1orf87, TFAP2A, CMTM7, ARFGEF2,
POLK, TMEM65, CNN3, CYP4F2, DOCK4, CLEC12B, ZNF518A, PCDH8, MMGT1, MUC7, CHMP7, TAF7L, ZDHHC2, BPTF, LYPLAL1, RAMP3, MAPK6, CALR, ADSS2, RFX4, COG6, MATN3, CRNKL1, SMCHD1, KCNA4,
VPS13C, LHFPL3, RGS5, PROCR, SLC35A3, DOCK2, ZYG11A, MOB1B, MYB, IGSF3, PDCD1LG2, KHDC4, MTHFD2, TLCD5, PABPC5, CLEC4A, PIGN, CHL1, SLC30A4, SNX5, LCK, ZDHHC15, PNPT1, KRTAP4-11, SH3GL2,
ATP2A2, ATG16L2, ZNF326, PERP, SEPTIN2, POLR3GL, IPO11, VMA22, CCSER1, LRP1B, LDAH, RPAP1, CDIN1, TMA16, TRPM6, HDIP1, MTRR, IHO1, MED30, TNKS2, CHCHD1, TBC1D8B, SLC16A4, PNO1, UBA3,
PNMA2, SRD5A1, EGFR, MYH1, DIPK2A, CTDSPL2, SPRR2D, ATP1B4, RPL13A, ENO4, FTHL17, SCCPDH, HOXA1, ZNF45, DRAM2, ZBTB33, PDE8B, IGF2BP1, ZNF548, TXK, PSMA8, PAWR, CCR2, EFCAB5, NCAM1,
DEPTOR, ADNP, ATAT1, SLC36A1, CCDC81, TENT4B, LEKR1, TMF1, TASOR, LHCGR, MKLN1, BRI3BP, HCFC2, KCNT2, LIMD2, CEP192, ATAD1, HSDL1, ANKRD42, TMEM105

Link: http://www.targetscan.org/cgi-bin/targetscan/vert_70/targetscan.cgi?mirg=hsa-miR-577
